Organism: Bos taurus
Source: Gene Ontology annotations
Aspect: molecular function
Evidence codes: IBA biological aspect of ancestor; IEA electronic annotation

Genes annotated directly (2):
- SGMS1: enables, IEA
- SGMS2: enables, IBA; IEA

GO term: sphingomyelin synthase activity
Catalysis of the reaction: 1,2-diacyl-sn-glycero-3-phosphocholine + ceramide = 1,2-diacyl-sn-glycerol + sphingomyelin.
Identifier: GO:0033188
Parent terms: is a phosphotransferase activity, for other substituted phosphate groups
